Cxxc1
Mus musculus, miEAA, TransmiR Transcription factors precursor

microRNAs (8):
- mmu-mir-5620
- mmu-mir-3473g
- mmu-mir-6236
- mmu-mir-3473d
- mmu-mir-12191
- mmu-mir-7046
- mmu-mir-101c
- mmu-mir-7088
